Organism: Homo sapiens
Source: Harmonizome dataset GeneRIF Biological Term Annotations
Set type: biological term
Association: gene-biological term associations from literature-supported statements describing functions of genes
Measurement: association by literature curation

Genes (42):
MS4A1 PTPN22 NOTCH1 VEGFA LAMP2 IL12B LY75 PSMB5 HLA-DQB1 SLC2A1 ZBTB7B MCL1 LAMP1 DAP3 XIAP FOXN1 MMP9 TTN RUNX3 IGF1R MTA2 PTEN PSMB11 CXCL13 EGFR
DNMT3B CTLA4 FOXP3 ZBTB33 MMP2 CTNND1 HLA-DQA1 TNS4 AQP4 ESR1 TREM1 VNN2 ABL2 DPYSL5 NKX2-1 GAPDH SOX2

Set: thymoma
A thymus cancer that derives_from epithelial cells located_in the thymus. The tumor cells in a thymoma look similar to the normal cells of the thymus, grow slowly, and rarely spread beyond the thymus. (Human Disease Ontology, DOID_3275)
